# immune response involved in response to exogenous dsRNA

Organism: Rattus norvegicus
Source: Gene Ontology annotations
Aspect: biological process
Evidence codes: ISO sequence orthology

Any immune response that is involved in response to exogenous dsRNA.

Genes annotated directly (1):
- Hcfc2 (host cell factor C2): acts upstream of or within, ISO

Identifier: GO:1902615
Synonyms: immune response involved in response to exogenous double-stranded RNA
Parent terms: is a immune response; part of response to exogenous dsRNA
